immune system cancer
Homo sapiens, Harmonizome dataset GWASdb SNP-Disease Associations

An organ system cancer located_in the immune system that is characterized by uncontrolled cellular proliferation in organs of the immune system. (Human Disease Ontology, DOID_0060083)

Link: http://jjwanglab.org/gwasdb/gwasdb2/gwasdb2/go_trait/DOID:0060083
Set type: disease
Association: gene-disease associations by manual GWAS curation
Measurement: genetic association by data aggregation from genome-wide association and other genetic association studies

Genes (1463):
ARID5B RPL22L1 LNPEP IPO8 GPX2 ST6GAL1 IKZF1 GPATCH4 TNPO3 SMC1B JAK2 SMG7 HLA-DQA1 SNAPC4 TSBP1 KCTD10 MED4 GOLGB1 ENTPD3 ABI3BP ABO SLCO1B1 GEN1 NDUFA13 PEX6
GNB1L SLF2 FAM20A SPRED2 RBM39 MRPS17 TGM5 RYR2 KIAA1328 EEF1D CEBPE NMRAL1 NDUFV3 GPR161 DDC INTS9 PLA2G4C SP140 TMEM128 PYGM ERCC3 RAB23 BBS2 CERS5 GATAD2A
GATA3 SMARCB1 TMEM156 JAKMIP3 CLRN2 HSD17B12 MBNL1 RABEP1 C1orf115 GLIS3 CARD8 FAS ODF2L BRCA1 RAB5C PTPRD MGAT3 USP13 UROS ARHGEF19 CTSH SLC7A8 RAB31 CDH13 FOXP1
DCTN5 TTC21A PIP4K2A PIGF ENTPD1 SPRYD4 PACSIN2 ELMO1 CACNA2D3 CRHR1 P4HA3 TMEM129 ZNF207 ST8SIA6 GAK CADPS ARHGEF15 SMG1 IRF4 SEC16A ATG10 TTK RBFOX1 CMAHP PRKD1
NTNG1 CENPQ ALDH1L2 ERAP1 KIF24 IGFLR1 TRAF5 VRK3 ABCC3 LHFPL6 ACOXL TAMM41 RANGAP1 ACAP1 UBAP2L ATXN1 MRPL52 HLA-DQB2 TAPBPL RCHY1 MAGI1 ASTN2 PTPRJ QRSL1 GRB10
GSTM3 USF1 EHD4 TTC3 CNTNAP2 IRF8 PYGL EEF1G ZNF559 EPB41L2 ZFYVE19 TP63 APOBEC3B WNK1 DNAH17 ALDH7A1 IQCB1 BCAT2 ABCF2 CPEB4 YIPF7 GTF2H1 ACLY NCAPD2 SORBS1
RPTOR SPRYD7 LIN52 UQCC5 UNC5C SPTLC2 KDM4D PRRC2A CDKN2A PRPF6 TAX1BP1 IQGAP2 ARHGDIB SLC39A11 KHNYN DAB1 RIN3 N4BP2 CBX7 TYW1 VASP BAK1 FBXW8 PRH1-PRR4 NDUFAF2
LOC400794 EMC8 POC1B WWOX ERGIC1 CDKN2B-AS1 RNF32 SLC25A16 POLR1A BTNL2 SPG7 TSEN2 DNAH11 ABHD12 MAGI2 LRGUK XPO7 CNPY4 CEP89 PKHD1L1 CALHM2 PDCD11 GALNT18 MCTP1 SEC31A
GPC6 MEIOB MAP1LC3B2 COL24A1 KLHL23 SSR1 PVT1 GEMIN4 TLCD3A MCM3AP C21orf91-OT1 STYXL1 ZNF804B RNASET2 CACNA1I CSMD1 MB21D2 GFRA1 ANKS1B CLIC5 TMEM132D ITPR2 GRIA4 CDKAL1 PM20D2
CDCA7L AOX2P POLR1D HSPBAP1 EBI3 WDR35 EEF1AKMT3 CENATAC AKAP7 ROBO2 RPA2 HIVEP3 ZNF117 RORA BAG6 MTSS1 PTPN1 TTC7A DNAAF9 TTI2 ADTRP SLC7A7 MYNN GABARAPL2 TESK2
ABHD10 EIF2AK1 ZNF148 PRKAA2 ZNF230 SH2D3A MAP3K1 KCNIP4 SP4 CGGBP1 ALDH9A1 RSU1 FER1L4 RHOQ APP TRERF1 DNER TRA2A SLC24A3 CDH12 CDKL1 MSH3 LOC284837 SURF4 DYRK1A
TYMS C4orf33 PTPRT PTPRO MTX3 SOCS5 SLCO3A1 LRRC4C PRCP ATF6 ZBTB25 SLCO1A2 KLB LINC00469 MRPL14 DISC1 KSR2 SAR1A ERC2 BMPR1B NDUFAB1 ATG2B PRKG1 EXOSC7 GIPC2
MALRD1 VAV1 TEP1 SNX29 ZNF423 NBEA CCHCR1 AGR2 AUTS2 BCL2 UEVLD CFAP61 AIG1 UBASH3A GALNTL6 NCOA3 NTMT2 TBXAS1 CDH23 NELL1 FRMD4A TSPAN10 PBX2 ITGB2 SLFN5
HLA-DRA FBLN5 C1QTNF3-AMACR LEPR NAALADL2 ABCC1 OSTF1 BAALC MACROD2 DGKB NMNAT1 KCNE4 THSD4 FCRLB WDR41 CNTN5 FGD6 SMG6 CCDC174 LOC100507616 GNA12 CD69 ATXN2L NUP210 LRRC23
NOTCH4 PIGN SOX5 ST6GALNAC3 ZNF333 DLG2 SHLD1 KDELR3 SLC6A17 ADAMTS9 AFAP1 HSF2BP DOCK7 LOC284294 CEP72 DCPS AHI1-DT COL13A1 HMGXB3 UBA6 TMF1 PAQR5 RNF14 RIT2 PDE4B
TSGA10 RALYL ZNF607 UFSP2 LOC100133286 B4GALT1 NMT2 OSBPL3 EAF2 BCL2L12 MTUS2 KCNMB2 TAP2 LAMA2 ESRRG LRMDA LMBRD2 ARHGAP15 NUAK2 MAP3K5 CTSS CIITA MAML2 NPFFR1 TBC1D10A
KIAA1217 TMC3 EPS8L2 GNPTAB ASPA UTRN GSDMB ITIH1 RAB2A CCND1 PARD3 S100B CPSF2 APTX CNDP2 SGPP2 PSORS1C1 CHTOP FRY SEC61A2 ARMS2 ABHD16A AHRR MDGA2 PLPP3
BRWD1 CRCP RASAL1 RGS3 RAD51 CASR CIT RBM6 NRG3 LOC645177 BLK PEAK1 TBCA ABR ULK4 SLIT1 CLIP2 AGA PLEKHA4 ITGA2 XAB2 TRMT10C MICAL2 P2RX7 MEI1
TCP11L1 ASB3 SLC7A2 IL1RN ALDH3A2 LY86-AS1 TAF1B CTIF FAM151A ANKIB1 FOXRED1 PRKN TTLL5 PPA1 TAFA1 SGCG ZNF501 ZNF10 LEF1 FNDC3B HSPA1B GFM1 GRIK1 YES1 BFSP1
SCUBE1 SLC22A23 MANBA FBXO11 PCNP PCNX1 RALB PAK6 CHST14 VIRMA TMTC4 EGFLAM NMNAT2 SNF8 DAG1 CHD2 UMODL1 CDA C6orf52 FYB2 MUTYH DDX18 HCG23 DLGAP1 ZNF132
KMT5B CCT5 ZNF471 NEGR1 YJU2B CA10 CTNND2 TCF12 LOC100507002 ATF2 IGF1R HTR1F ZNF146 HDAC4 FIG4 NSD1 LY6G6C MARCHF1 SPINT2 SCAI USP48 IL26 ARSB CAMTA2 SEMA3C
POLR1E FRK IRAK2 NLRP2 P2RY2 CHID1 GOSR2 RACK1 MBOAT1 AK5 C12orf60 C19orf12 ACP6 LRRC34 FARP2 LINC00486 ABCA11P VTI1A SASH1 PTGR1 DNHD1 RUNX1 DNAAF10 C9orf43 SGMS1
VARS2 NME4 FANCA UBR3 CD5L SMARCA5 VSTM2L KCNK5 C8A EFCAB11 RIMBP2 DNAH14 UNC13C MCOLN2 CASP8 CCDC25 TREML2 FAM221A TASOR SRRM4 ACSL3 TUSC3 TCP11L2 AGBL1 PAK5
SPATC1 ADARB1 SRGAP1 SUN1 ZNF668 NPC1L1 GNAL HMOX2 AOX1 MAP3K3 PRKD2 RAB10 F13A1 TBC1D15 SYN3 RASGRF2 FLNB OCA2 CATSPERD COL11A2 ACTN4 TMCC1 FCRL1 MEGF11 RNF181
APBB2 NGFR TIMCC CFAP54 OR51B5 CALD1 NEBL MYO1D ACACA PCDHGC4 VPS13D ALKBH8 FARS2 ZDHHC21 GPLD1 PLGRKT PLXDC2 DTNB BACH2 GPR180 C11orf21 DRD2 RCC2 SKAP1 ABL1
CDH4 CACNA1A FAT3 RBPJ MTERF4 LRRC31 LRRIQ4 TNFRSF13B ETFRF1 MYCBP2 CLMP YAF2 RMP64 ZNF215 NPAS2 NDUFS8 CRYBG1 MAP3K7CL MYO10 TANGO2 TBCD NOS2 ASIC2 TXNRD2 LAMB1
DENND1A IL13 MAN2A1 UBE2D3 HPF1 USP3 RNF43 PHYH CEP350 PLCXD3 ATF5 CDH8 SMPD3 SLC35D4 NUP210L LINC00320 TNFSF11 TUT7 SPINK8 ZNF3 STAB1 FMN2 PCNX2 ANKAR TAF1C
WDFY2 QPCT OTOF NFKBIZ COL22A1 UQCRB GALNT14 VWA7 CMBL RSPO2 SCAMP1 NR4A3 ZER1 MRPL36 EXT1 TBC1D7 TRIM34 NLRP14 EML6 RNF212 EXOC2 BIRC5 RCBTB1 MIGA2 MRPS28
EIF4E3 SLC35F3 GNL2 MYLK-AS1 PTGIS ZFHX4 USP6NL PNPLA3 SHANK3 PSMA2 CALN1 CNST DNAAF1 RMDN3 ANTXR1 C1orf162 RUNX2 RSPRY1 USP49 OTOL1 SLC38A10 L3HYPDH SEMA5A TRIQK FHIT
INKA2 GUCY2C LIMK2 IL17RD ROR1 TRIM54 ZNF304 WFDC8 DNM1 RESF1 FBXO45 CPT1A DNAH1 FHIP2B TRIM71 SHISA9 RECK PSORS1C2 ANXA5 SEMA5B NEK9 EIF4G3 LOC100630923 BTBD8 SVEP1
RCOR3 RBMS2 ART3 CLSTN2 IVD CELF4 FAM81A AKAP3 TMC1 VAMP8 SH3TC1 NUBPL FRYL MYH11 LYRM7 GIMAP6 SPOCK1 ZG16B ELAPOR1 RGL1 PLEC IRS1 WASL ASRGL1 AXIN1
DGKE MYO7A TARBP1 CRIM1 ALK DGKD NBAS CSF3R PUS7L MAEA ANXA6 NDC80 NMT1 SPTLC3 STX7 ME2 FLYWCH1 ZMAT4 TMEM232 ADCY10 IL16 GIMAP4 DSCAM PLEKHG4B CHN2
DEAF1 NKAIN2 DOCK10 SRC NUBP2 CCSER1 PAXIP1 PPIL3 ARHGAP26 LY6G6E TTC29 PATJ CARMIL1 STX11 ACSS3 MGME1 SESTD1 ZSCAN31 LRRC47 SEPHS1 MCMBP TRPM1 GNAO1 LSM14A GCKR
BMP5 MAS1 GALNT17 ARAP2 TMEM220 DCHS2 CRYM MROH2B GSR IL10 BCAS4 MSH4 HECW2 FLVCR1 RPN2 MIB1 ABCC10 HIGD1C TMEM117 CLCA4 HEG1 PLEKHM3 MMP16 KYNU CPLX4
GGNBP2 EPPIN-WFDC6 DELEC1 GIMAP7 RAMP1 ACAN SH3BGR NLRC5 IFT57 CARINH CDC16 WNT16 IQGAP1 NOM1 PKD1L2 NECTIN1 TEKT5 WNT3 NCOA4 GATB NALF1 LOC100287010 FAR2 SSBP3 THSD7A
PYY TJP1 TIAM1 CERS6 TESPA1 NUP188 AGBL4 ADGRF2P LINC00254 GNAZ BFSP2 RBM27 PRPSAP2 GMDS PDE4C TERT SEL1L3 ITGB1BP1 ROBO1 TTC17 HMBOX1 ZNF616 GFM2 CCDC80 HFE
PFN4 DOCK9 ADGRD2 WDR59 KALRN WNT5B RXFP1 PPP1CB FYB1 CRACD KIF26B MADD ZNF57 ITGB3BP SEMA3F DLEU2 FTO PML PTPRM TOR3A VMP1 GRK3 GLRX UBR7 TUBD1
LAPTM5 LTBP1 RPS3 SPTSSB RCL1 FKBP15 GTF2IRD1 CRTAP SUFU TRIM44 OPCML RPAP2 HTR7 TRPV3 HSDL2 SNORD48 ZFP91 MX1 PPT2 CDC42BPB PALD1 NDRG4 NISCH KCNA5 LOC100507391
CPNE5 GATA4 NFATC1 UTP18 C1orf52 MICB OMA1 ZNF429 KIF17 SPAST RGS20 FBXL2 WIPF1 FAHD1 CTNNA2 ALAD ERC1 TMPRSS11D CDH22 KPNA1 MAST4 PARP9 PRKCA PLCB4 RBMS3
RNF10 LPCAT1 STIMATE-MUSTN1 CDC34 GYS2 CRYAB NUP50 WFDC9 YBX1 PSD3 FBXO31 UST ITGB3 PLCG2 GRIA1 LRRTM4 EGF CEP131 CYP26B1 FURIN CD34 PLPP4 NCOA1 FAM107B STAC
DMXL2 CCDC88A CSRNP3 SEMA3G CDCA7 APOL4 RDH10 AGAP1 KLF12 ARHGAP40 CRYBG2 ZNF75A KAT6A CUL5 TMCO4 NARS2 HK2 SLC24A4 IDI2-AS1 RHOJ KREMEN1 FOXP2 POU5F1 IGFBPL1 SCN8A
ZNF221 INPP1 KLHL41 HLA-DMB HDLBP PLS1 SYNPR PSMG2 LYPD5 PITPNC1 FNDC7 ATM COG5 AMPD3 TMEM63B GCK C6 TMC2 FBXO7 IMMP2L LOC100507560 SNTG1 DIO1 RELL1 ARMC3
PID1 CSRNP2 NID1 NECAP1 LOC100130987 SPATA13 CTLA4 LACTB MAL2 FAM162A LECT2 KDM4C LSS KLHDC8B LOC100505718 ANO3 LOC100506498 ALG10 IL23R ATP2B4 MOV10L1 ATG3 NTNG2 PROP1 BBS12
CLRN1-AS1 RALGAPA2 ZNF767P LRRC69 CHRNA3 ZDHHC7 RIPK1 UBE2E1 SCLY ZBTB43 PEX5L ANKRD44 SLAIN1 AAA1 MED24 SRPK2 SLC38A9 GDPD5 RGS13 CHRM5 RNF31 RYR3 LIPC CNGA3 AK3
FBXL17 CEACAM16 PDZD2 C12orf56 KIRREL1 NPAS3 CHST3 KCNQ5 CBLB CEP63 RGS6 LOC100130357 SLC17A7 ODF1 LHFPL3 FOCAD CRPPA ODAD2 TANC1 LCOR PPP2R5E SULT1E1 ATP8B4 KLF3 ZCCHC14
ADAMTS12 EFL1 SLC25A13 ZBTB40 SNAP91 TRIM5 VAV2 ITGA11 STAB2 ELL2 SGCZ EPAS1 CCDC170 LOC729911 SMYD1 SMYD2 SLC22A5 SHISA6 SBF1 ANKRD11 POLQ IGF2BP3 CACNB1 LOC286190 CPNE8
COL19A1 GLI3 CCDC40 PARVB TRIM6 SKI POU6F2 MXI1 CNTNAP5 EYS ANGPT1 RTCB APOBEC3H MDC1 CPEB1 ILF2 ABI3 JAKMIP1 TOPAZ1 LOC100505940 ETV6 SKIC2 CDK18 SLC44A4 PHF2P1
LBR PLD5 EIF2B4 REC114 LINGO2 TLL1 CALCR PDSS2 CYFIP2 ACO1 TMEM182 SLC8A3 TCF19 CENPF LBP NSMAF SLC26A3 FMNL2 PIK3AP1 CNTN1 GPM6A ARMC9 ANO2 CFAP58 SLC51A
USP10 EFCAB6 APBA2 USH2A GRM3 CNN1 MPRIP LOC100132735 CLPB SYT9 ABCB9 HERC2 DNAH10 TAF3 CAST KAT2B PTGER3 CACNA1E TNKS GPR158 ABCC6 DNAL4 CEP170B BEND7 LOC100287329
ZFAND4 TMEM255B TBC1D14 LINC00189 IGFBP7 HUNK SYNGR1 MON2 TTLL2 LOC100132731 LOC643962 HRH1 TENT2 DNASE2B TEK GPSM3 PROX2 HLA-DQA2 VPS13C DCC DOCK2 SMAD6 MECOM EMC9 PNOC
PTGFR PLCH1 PRICKLE2 BORCS8-MEF2B PTPRR LRP1B RAB3C MEGF10 TRAPPC9 KLHL32 CPS1 C6orf47 FARP1 CACNA1C NFKBIL1 OGFRL1 FRMD8 NCR3 PTPRG RAD1 PCSK6 IQSEC3 BAIAP2 FRMD5 SUPT3H
MAN1B1 MAP2 ARFGEF1 GALNT1 SPMIP2 EGFR SHROOM3 LOC146513 CTU2 ZMYND15 TAB2 JMJD4 TTYH1 LPP LOC100507195 MME PRDM10 ALKBH6 CHST11 ANKFN1 TPK1 NRXN3 CHD9 PCDH9 ADAMTSL3
ERBB4 PXDNL ZNF385D CYP2C8 DOCK1 BCAS3 SCG3 GPANK1 CLIP3 POLR1HASP USP45 GNA14 PAX2 SCARB1 SLX9 LHPP ALPK3 FGF12 LPA GRIN2B RPS6KA2 KCNJ3 DEUP1 SDHAF3 CADM1
GPA33 ADARB2 FGGY AIFM2 SP100 RECQL GTSF1 RNF168 AHI1 FAM13A DCLK1 MEMO1 LINC00540 ARMC8 DPH6 MRPL23 ARHGEF10 SEZ6L SRD5A3 EIF3E C6orf89 ASS1 FBLN1 TFEC NGEF
LDB2 PPA2 TBC1D22A MACROD1 LIMCH1 GBA3 DOP1A MLPH PRR16 KIF13B GNAI1 NUDT3 PITPNM3 DOCK5 DGKI TMEM222 CEP128 SCHIP1 PCDH15 SORCS1 AKNAD1 SERPINB11 HS3ST4 GARIN1B LOC339862
ABCC11 CADM2 PKHD1 GABRB1 AADACL3 WHRN ARID1A ATP6V1E1 LOC728755 LUZP2 SBF2 MAD1L1 UBE2W IQCJ KCNB1 ELOVL6 NTM INSC LOXHD1 MTHFR SLIT3 MROH2A RAI1 MTUS1 ADGRB3
OSBPL8 ONECUT2 TMEM165 NKAIN3 LYN SAMD3 FAM111B RELN KIF16B PDZRN3 MICOS10-NBL1 DCAF4 FAM163A THADA NUP160 SPTBN1 LRP5L KMO SCN3A CSPP1 MAN2B2 SLC8A1 LINC01621 PADI3 PARD3B
CFAP299 CD38 FGF6 SGCD ENTREP2 PELP1 SNAP25 IRAK3 NXPH1 OSBPL1A ABCC5 FRMD6 LINC00578 SGK1 SNCA SLC9A9 SEMA3E TOX CLOCK TRMT9B HLA-DPB1 LACTB2 PDCL2 APAF1 IKBIP
ABCA8 ZFYVE1 NETO1 SLC2A5 TCF3 SLC22A1 CPM CACHD1 RFX2 RBFOX3 DARS1 ADSL POP4
